Organism: Homo sapiens
Source: miEAA, miRTarBase mature

microRNAs (1):
- hsa-miR-335-5p

microRNA set: SPRR2G
